Organism: Nakaseomyces glabratus CBS 138
Source: Gene Ontology annotations
Aspect: molecular function
Evidence codes: IDA direct assay; IEA electronic annotation

Genes annotated directly (1):
- AMT1: enables, IDA PMID:8068632; IDA PMID:8931556

Genes annotated directly: enables, IEA (146):
- CAGL0M03025g
- SUT2 (Sut2p)
- CAGL0M03949g
- CAGL0K05533g
- CAGL0G09757g
- CAGL0D03344g
- PEX10 (ubiquitin-protein ligase peroxin 10)
- PEX12 (ubiquitin-protein ligase peroxin 12)
- CAGL0B00924g
- CAGL0F03025g
- UPC2A
- CAGL0I00902g
- CAGL0L04400g
- GAT1 (Gat1p)
- CEP3 (Cep3p)
- CAGL0C01353g
- CAGL0G04059g
- CAGL0D00198g
- CAGL0G05852g
- CAGL0F00561g
- STB5 (Stb5p)
- CAGL0H03509g
- CAGL0F02519g
- ZCF15
- CAGL0I05456g
- CAGL0K11022g
- CAGL0G07733g
- APE1 (metalloaminopeptidase APE1)
- CAGL0E05434g
- CAGL0M12298g
- CAGL0A03432g
- CAGL0L01947g
- TOG1
- CAGL0J08030g
- CAGL0K11902g
- CAGL0F06743g
- CAGL0D02904g
- CAGL0K06985g
- CAGL0E04576g
- CAGL0I01298g
- CAGL0H00242g
- CAGL0D06160g
- CAGL0M11440g
- CAGL0F07095g
- CAGL0D03608g
- CAGL0A00583g
- CAGL0L04576g
- CAGL0D00462g
- CAGL0L07260g
- CAGL0L09174g
- CAGL0M06919g
- FCY1 (cytosine deaminase)
- ARG81 (Arg81p)
- CAGL0L03157g
- CAGL0K08932g
- CAGL0I04576g
- CAGL0H10186g
- CAGL0C05555g
- CAGL0H09416g
- FBA1 (fructose-bisphosphate aldolase FBA1)
- ADH1 (alcohol dehydrogenase ADH1)
- CAGL0G06072g
- CAGL0G08228g
- CAGL0K01947g
- CAGL0E06226g
- CAGL0J05962g
- CAGL0L06776g
- HAL9 (Hal9p)
- ADA2 (chromatin-binding transcription regulator ADA2)
- CAGL0L04290g
- CAGL0D02354g
- CAGL0L08360g
- CAGL0D00858g
- CAGL0I05258g
- CAGL0F02783g
- CAGL0J02244g
- CAGL0D01078g
- REH1 (Reh1p)
- CAGL0M05907g
- CAGL0H01507g
- CAGL0M14047g
- UBP8 (ubiquitin-specific protease UBP8)
- CAGL0G04389g
- CAGL0J02486g
- CAGL0K02343g
- ZCF11
- ZPR1
- HAP1A
- CAGL0L10186g
- CAGL0J00341g
- CAGL0H08415g
- CAGL0G09911g
- NCE103 (carbonate dehydratase NCE103)
- CAGL0H09944g
- CAGL0L03674g
- CAGL0L03377g
- CAGL0I09350g
- CAGL0M03267g
- CAGL0J07898g
- CAGL0K04543g
- ADH2
- CAGL0A01848g
- RGT1 (Rgt1p)
- CAGL0D03850g
- CAGL0C00495g
- RBX1
- SUT1 (Sut1p)
- CAGL0L09691g
- CAGL0H09350g
- CAGL0L03069g
- CAGL0K02013g
- GLN3 (nitrogen-responsive transcriptional regulator GLN3)
- CAGL0J04356g
- ADH6
- CAGL0D04312g
- CAGL0K12804g
- CAGL0L01111g
- CAGL0F01133g
- CAGL0L11330g
- MET6 (5-methyltetrahydropteroyltriglutamate-homocysteine S-methyltransferase)
- CAGL0K02563g
- CAGL0H02651g
- CAGL0H05885g
- CAGL0K01441g
- CAGL0G01430g
- GLO1 (lactoylglutathione lyase GLO1)
- CAGL0K11528g
- CAGL0H01683g
- PDR1 (drug-responsive transcription factor PDR1)
- CAGL0J01023g
- CAGL0M02651g
- CAGL0J01353g
- HAP1B
- WAR1 (War1p)
- SEF1 (Sef1p)
- CAGL0J07150g
- CAGL0I00528g
- UPC2B
- CAGL0H04213g
- CAGL0H00396g
- PEX2 (ubiquitin-protein ligase peroxin 2)
- CAGL0D02486g
- CAGL0G08844g
- CAGL0M00594g
- CAGL0J09460g
- CAGL0J03388g

GO term: zinc ion binding
Binding to a zinc ion (Zn).
Identifier: GO:0008270
Synonyms: zinc binding; Zn binding
Parent terms: is a transition metal ion binding
